Organism: Mus musculus
Source: CellMarker 2.0
Tissue: Adrenal gland
Condition: normal

Marker genes (3):
- Cyp11a1 (cytochrome P450, family 11, subfamily a, polypeptide 1): experiment (PMID 34493726)
- Cyp11b1 (cytochrome P450, family 11, subfamily b, polypeptide 1): experiment (PMID 34493726)
- Star (steroidogenic acute regulatory protein): experiment (PMID 34493726)

Cell type: Zona fasciculata cell, Adrenal gland
Papers: Single-nuclei transcriptomes from human adrenal gland reveal distinct cellular identities of low and high-risk neuroblastoma tumors. Nature communications 2021 (PMID 34493726)
